Organism: Caenorhabditis elegans
Source: WormEnrichr library Coexpression Predicted GO Molecular Function 2018
Set type: genes predicted for the term from their co-expression with genes already linked to it

Genes (148):
- aat-5 (Amino Acid Transporter)
- abt-2 (ABC transporter domain-containing protein)
- abts-3 (Bicarbonate transporter-like transmembrane domain-containing protein)
- ace-2 (Carboxylic ester hydrolase)
- aex-3 (MAP kinase-activating death domain protein)
- amt-3 (Putative ammonium transporter 3)
- atgp-1 (Aamy domain-containing protein;alpha-glucosidase)
- avr-14 (Ig-like domain-containing protein;Neurotransmitter-gated ion-channel ligand-binding domain-containing protein)
- avr-15 (Ig-like domain-containing protein;Neurotransmitter-gated ion-channel transmembrane domain-containing protein)
- B0198.3 (Protein kinase domain-containing protein)
- bar-1 (Beta-catenin/armadillo-related protein 1)
- camt-1 (Calmodulin-binding transcription activator homolog 1)
- cca-1 (Voltage-dependent T-type calcium channel subunit alpha)
- ccb-1 (Guanylate kinase/L-type calcium channel beta subunit domain-containing protein)
- cccp-1 (CARD domain-containing protein)
- cdk-14 (Protein kinase domain-containing protein)
- cest-19 (Carboxylesterase type B domain-containing protein)
- cest-26 (Carboxylic ester hydrolase)
- cfi-1 (AT-rich interactive domain-containing protein cfi-1)
- cha-1 (Choline O-acetyltransferase)
- che-3 (Cytoplasmic dynein 2 heavy chain 1)
- ckr-2 (G-protein coupled receptors family 1 profile domain-containing protein)
- clip-1 (CAP-Gly domain-containing linker protein 1 homolog)
- cpna-1 (Copine family protein 1)
- cpna-5 (Copine family protein 5)
- dapk-1 (Death-associated protein kinase dapk-1;non-specific serine/threonine protein kinase)
- dgk-1 (Diacylglycerol kinase)
- dlk-1 (Mitogen-activated protein kinase kinase kinase dlk-1)
- dnbp-1 (SH3 domain-containing GRB2-like protein;SH3 domain-containing protein)
- dop-2 (Dopamine receptor 2)
- dop-5 (G-protein coupled receptors family 1 profile domain-containing protein)
- dyn-1 (Dynamin)
- eat-4 (Major facilitator superfamily (MFS) profile domain-containing protein;putative vesicular glutamate transporter eat-4)
- eat-6 (Sodium/potassium-transporting ATPase subunit alpha)
- egl-15 (Myoblast growth factor receptor egl-15;receptor protein-tyrosine kinase)
- egl-19 (Voltage-dependent L-type calcium channel subunit alpha)
- egl-21 (Carboxypeptidase E)
- eps-8 (SAM domain-containing protein;SH3 domain-containing protein)
- exc-7 (RRM domain-containing protein)
- exp-2 (BTB domain-containing protein)
- F21D12.3 (Amino acid transporter transmembrane domain-containing protein)
- fut-8 (Alpha-(1,6)-fucosyltransferase)
- gap-1 (C2 domain-containing protein;GTPase Activating Protein family;Ras GTPase-activating protein gap-1)
- gar-1 (G-protein coupled receptors family 1 profile domain-containing protein;putative muscarinic acetylcholine receptor gar-1)
- gar-2 (G-protein coupled receptors family 1 profile domain-containing protein;Muscarinic acetylcholine receptor gar-2)
- gbb-1 (G-protein coupled receptors family 3 profile domain-containing protein;Gamma-aminobutyric acid type B receptor subunit 1)
- gbb-2 (Gamma-aminobutyric acid type B receptor subunit 2)
- gem-1 (MFS domain-containing protein)
- glc-3 (Ig-like domain-containing protein)
- gon-1 (A disintegrin and metalloproteinase with thrombospondin motifs gon-1;Peptidase M12B domain-containing protein)
- gpa-7 (Guanine nucleotide-binding protein alpha-7 subunit)
- gpcp-1 (Putative glycerophosphocholine phosphodiesterase GPCPD1 homolog 1)
- H10E21.5 (RING-type domain-containing protein)
- hda-4 (Histone deacetylase 4)
- hif-1 (Hypoxia-inducible factor 1;PAS domain-containing protein)
- ida-1 (Receptor-type tyrosine-protein phosphatase-like ida-1)
- inx-1 (Innexin)
- jnk-1 (Stress-activated protein kinase jnk-1)
- kcc-2 (K+/Cl-Cotransporter)
- kcnl-1 (Calmodulin-binding domain-containing protein)
- kin-2 (cAMP-dependent protein kinase regulatory subunit)
- kin-29 (Serine/threonine-protein kinase kin-29)
- kin-36 (Protein kinase domain-containing protein)
- klp-4 (Kinesin motor domain-containing protein)
- kvs-3 (BTB domain-containing protein)
- kvs-5 (BTB domain-containing protein)
- lgc-39 (Ligand-Gated ion Channel)
- lgc-50 (Ligand-gated ion channel 50)
- lgc-56 (Ligand-Gated ion Channel;Ligand-gated ion channel 50)
- lin-14 (Protein lin-14)
- lin-18 (Inactive tyrosine-protein kinase RYK)
- marc-5 (RING-CH-type domain-containing protein)
- mca-2 (Calcium-transporting ATPase)
- mca-3 (Calcium-transporting ATPase)
- mct-4 (MFS domain-containing protein;Major facilitator superfamily (MFS) profile domain-containing protein)
- mec-1 (BPTI/Kunitz inhibitor domain-containing protein;CRE-MEC-1 protein;Papilin)
- mef-2 (MEF2 transcription factor homolog)
- mgl-2 (G-protein coupled receptors family 3 profile domain-containing protein)
- mgl-3 (G-protein coupled receptors family 3 profile domain-containing protein)
- mrp-1 (ABC-type glutathione-S-conjugate transporter)
- ncx-4 (Sodium/calcium exchanger membrane region domain-containing protein)
- nep-2 (Neprilysin-2)
- nhl-1 (RING finger protein nhl-1;RING-type domain-containing protein)
- nkb-1 (Sodium/potassium-transporting ATPase subunit beta-1)
- nkb-3 (Sodium/potassium-transporting ATPase subunit beta;putative sodium/potassium-transporting ATPase subunit beta-3)
- npr-28 (G-protein coupled receptors family 1 profile domain-containing protein)
- pck-1 (Phosphoenolpyruvate carboxykinase)
- pde-1 (Phosphodiesterase;putative 3',5'-cyclic phosphodiesterase pde-1)
- pde-4 (Phosphodiesterase;putative 3',5'-cyclic-AMP phosphodiesterase pde-4)
- pde-6 (Phosphodiesterase;putative 3',5'-cyclic phosphodiesterase pde-6)
- pdfr-1 (Calcitonin receptor-like protein 1)
- pef-1 (Serine/threonine-protein phosphatase with EF-hands pef-1)
- pitp-1 (DDHD domain-containing protein)
- plc-1 (1-phosphatidylinositol 4,5-bisphosphate phosphodiesterase epsilon-1;Phosphoinositide phospholipase C)
- ptl-1 (Microtubule-associated protein)
- ptp-3 (Tyrosine-protein phosphatase Lar-like;protein-tyrosine-phosphatase)
- rab-3 (Ras-related protein Rab-3)
- saeg-1 (Suppressor of activated egl-4 protein 1)
- sbt-1 (Neuroendocrine protein 7B2)
- scd-2 (ALK tyrosine kinase receptor homolog scd-2)
- seb-3 (G_PROTEIN_RECEP_F2_4 domain-containing protein)
- sem-4 (Spalt-like protein sem-4)
- shk-1 (Potassium voltage-gated channel protein shk-1)
- shl-1 (BTB domain-containing protein)
- slo-1 (BK channel;Calcium-activated potassium channel slo-1)
- slo-2 (RCK N-terminal domain-containing protein)
- sma-9 (Transcription factor sma-9)
- snt-4 (C2 domain-containing protein)
- soc-2 (Leucine-rich repeat protein soc-2)
- syd-1 (Rho GTPase-activating protein syd-1)
- tag-180 (VWFA domain-containing protein)
- tat-2 (Phospholipid-transporting ATPase)
- tax-6 (Serine/threonine-protein phosphatase 2B catalytic subunit)
- tmc-1 (Transmembrane channel-like protein 1)
- tom-1 (Lethal giant larvae homologue 2 domain-containing protein;V-SNARE coiled-coil homology domain-containing protein)
- tpa-1 (Protein kinase C-like 1)
- tps-1 (Alpha,alpha-trehalose-phosphate synthase)
- trk-1 (Protein kinase domain-containing protein)
- trp-1 (Transient receptor ion channel domain-containing protein;Transient-receptor-potential-like protein)
- trp-2 (Transient receptor ion channel domain-containing protein)
- tub-2 (Tubby C-terminal domain-containing protein)
- twk-17 (Potassium channel domain-containing protein)
- twk-8 (Potassium channel domain-containing protein)
- tyra-3 (G-protein coupled receptors family 1 profile domain-containing protein)
- unc-10 (Rab-3-interacting molecule unc-10)
- unc-103 (Cyclic nucleotide-binding domain-containing protein;Potassium voltage-gated channel unc-103)
- unc-104 (Kinesin-like protein unc-104)
- unc-13 (Phorbol ester/diacylglycerol-binding protein unc-13;Protein kinase C)
- unc-14 (RUN domain-containing protein)
- unc-18 (Acetylcholine regulator unc-18)
- unc-2 (Voltage-dependent calcium channel type A subunit alpha-1)
- unc-31 (Calcium-dependent secretion activator)
- unc-36 (Voltage-dependent calcium channel unc-36)
- unc-43 (Calcium/calmodulin-dependent protein kinase II association-domain domain-containing protein;Calcium/calmodulin-dependent protein kinase type II)
- unc-49 (Gamma-aminobutyric acid receptor subunit beta;Neur_chan_memb domain-containing protein;Neurotransmitter-gated ion-channel ligand-binding domain-containing protein;Neurotransmitter-gated ion-channel transmembrane domain-containing protein;uncharacterized protein)
- unc-53 (Adapter protein unc-53;Calponin-homology (CH) domain-containing protein)
- unc-58 (Potassium channel domain-containing protein;Uncoordinated protein 58)
- unc-68 (Ryanodine receptor)
- unc-7 (Innexin;Innexin unc-7)
- unc-73 (CRAL-TRIO domain-containing protein;DH domain-containing protein;Rho guanine nucleotide exchange factor 26;Triple functional domain protein)
- unc-77 (Sodium leak channel NALCN)
- unc-80 (Protein unc-80)
- unc-82 (Protein kinase domain-containing protein)
- unc-9 (Innexin;Innexin unc-9)
- vha-5 (V-type proton ATPase 116 kDa subunit a 2)
- ZC190.4 (SAM domain-containing protein)
- zfh-2 (Zinc Finger and Homeobox;Zinc finger homeobox protein 4;Zinc finger protein)
- zyx-1 (Zyxin)

Gene set: potassium ion transmembrane transporter activity (GO:0015079)
